microRNA set: mechanoreceptor differentiation (GO:0042490)
Species: Homo sapiens
Database: miEAA, GO Annotations indirect mature

microRNAs (1):
- hsa-miR-335-5p
